negative regulation of dermatome development
Canis lupus familiaris, Gene Ontology annotations

Any process that decreases the rate, frequency, or extent of the progression of the dermatome over time, from its initial formation to the mature structure. The dermatome is the portion of a somite that will form skin.

Identifier: GO:0061185
Parent terms: is a negative regulation of embryonic development; is a regulation of dermatome development
Regulates: negatively regulates dermatome development
Aspect: biological process
Evidence codes: IEA electronic annotation

Genes annotated directly (1):
- SFRP2 (secreted frizzled related protein 2): involved in, IEA
